# ISIS-CRP

Organism: Homo sapiens
Source: DGIdb

Targets (4):
- ABL1 (ABL proto-oncogene 1, non-receptor tyrosine kinase): TTD
- LCK (LCK proto-oncogene, Src family tyrosine kinase): TTD
- PTK6 (protein tyrosine kinase 6): TTD
- SRC (SRC proto-oncogene, non-receptor tyrosine kinase): TTD
